Tcf3 (transcription factor 3)
Mus musculus, ChIP-Atlas target genes

Method: ChIP-seq peaks within 1 kb of the transcription start site, averaged over public experiments; at most 1,000 genes are listed

Genes ranked by mean peak score (1000):
Cd2ap, Msh6, Amotl2, Neil1, Rgs12, Rimbp3, Zbtb47, Cdx1, Mzb1, Uqcc6, Dmpk, Mtf2, Pura, Vars1, D17H6S56E-5, Asmt, Cyth1, Hint3, N4bp2, Dclre1c, Susd6, Mgat1, Rpe, Cd79a, Cnpy1,
Adam19, Tnfrsf19, Myo10, Kmt2a, Ppm1a, Gtf2b, Sspn, Galk1, Pdap1, Bud31, Pccb, Nin, Bpifb5, Exosc9, Adnp, Vamp1, Thoc1, Nme1, Mon2, Slc25a28, Endou, Tmem87b, Zfp12, Jund, Septin9,
Smim13, Wnt5b, AI467606, Poll, Dpcd, Sh3glb1, Rps29, Slc35a5, Atg3, Ost4, Hivep2, Ube2v1, Hlf, Cltc, Vrtn, Wwtr1, Taf1, Slf2, Jun, Lrrc8d, Cecr2, Rif1, Gjc1, Polr1d, Lnx2,
Fzd2, Celf2, Oasl1, Scrt2, Cbx5, Cdc42ep3, Pgm2l1, Zmat5, Siral2, Mllt6, Hjurp, A730008H23Rik, Sh2b1, Nup85, Ell3, Pip4k2a, Atad1, Mad1l1, Ddit4, Pou2af1, Cep112, Pou2f1, AW549877, Bcat1, Zfp687,
Sp5, Uqcr10, Rasgrp2, Mb21d2, Slc16a9, Pkm, Ccdc134, Bhlha15, Zyg11a, Mob4, Azin1, Bbc3, Zbtb2, Thbs2, Lrpap1, Nfkbid, Birc5, Nanos3, Sprr2a2, Sprr2a1, Wtap, Lhx4, Hsp90ab1, Cstf2, Rbm14,
Gm21992, Sprr2a3, Wfdc21, Ccdc194, Ccdc88b, Sema4d, Lrrn2, Cpsf4l, Dusp8, Spag9, Ctif, Arap2, Map4k1, Eif3k, Ado, Terf1, Arhgap24, Patl1, Zfp661, Mobp, Hspa9, Prkcb, Zbtb12, Zfp335, Tmem131l,
Asah1, Myl12b, Bcl7c, Psmg2, Psmd3, Cep76, Zbtb18, Rcor2, Tmem229b, Arid3b, Limk2, Ankrd28, Psmd12, Polm, Frmpd1, Fndc11, Shld1, Cep70, Lyrm4, Fars2, Zfp740, Grb2, Ifitm1, Rapgef3, Amz2,
Hes5, Arpp21, Arid5a, Hivep3, Akt2, Hes6, Ankle2, Aftph, Psap, Plcxd1, Wnt6, Syne2, Lat, Rasgrp3, Vdac2, Lpar1, Coq2, Ttpal, Tmem191, Mrps5, Rtkn, Lyn, Hmga1b, Clcn3, Gne,
Lsm14b, Uhrf2, Yaf2, Ppp1r16b, Dennd4b, Hmga1, Pold1, Itm2b, Spg11, 1700008O03Rik, Hnrnpf, Nup210, Mettl25, Ccdc59, Wapl, Tut4, Pgk1, Fam110a, Atg16l2, Rerg, Magi1, Tfeb, Ogt, Zcwpw2, Nsmce1,
Srd5a1, Nsun2, Ticam2, Mbd3, Phf14, Coxfa4, Stk38, Ist1, Uchl5, Ro60, Mtss2, Samtor, Smim14, Ubr5, Tmem120b, Usp12, Sfr1, Cuedc2, Emid1, Syncrip, Fip1l1, Asb8, Btla, Calm2, Zmynd10,
Caprin1, Klf4, Adk, Klf13, Cic, Dmxl1, Tfe3, Niban3, Grm6, Mafa, Ttc7, Slc12a6, Ppp2r5b, Slbp, Phc2, Ulk3, Atp8b2, Ap3m1, Actr10, Kxd1, Tle4, Hlcs, Cox7a2l, Ucp2, Snx5,
Mgme1, Mapkapk5, Apobec3, Azi2, Fkbp1a, Stam2, Sbk1, Ptp4a3, Krt23, Afmid, Sde2, Supt4a, Dgkz, Arl2, Cxcr4, Nucb2, Akap13, Ccnd1, Grcc10, Tbck, Aimp1, Dnajc16, Sart3, Iscu, Dusp3,
Slc35b4, Ywhah, Skp1, Limk1, Rpl21, Dhx32, Cpsf1, Pnpla3, Csnk1a1, Mlh3, Ube2d3, Csgalnact2, Skil, Exoc2, Taf9, Rad17, Ak6, Bcl2l11, Slc35b1, Slc25a53, Krtap10-33, Pakap, Qtman, Trim8, Itprid2,
Wdfy4, Bsdc1, Ssx2ip, Rufy1, Prkag2, Dctn2, Wdr41, Myh14, Wrnip1, Eif4g2, Slco5a1, Ipo13, C1galt1, Tmtc4, Dnajc6, Scoc, Akap19, Taf3, Zbed3, Vps26c, Ypel3, Stam, Wbp2, Mturn, Gadd45g,
Zfp532, Ppard, Tfap4, Zfp9, Ccdc88c, Ablim1, Rragd, Ppp1r18, Tle6, Tnk2, Nme6, Med12, Scrt1, Pbrm1, Setd1a, Ccdc88a, Lpar6, Angptl4, Fhit, M6pr, Pim1, Ywhaz, Rassf2, Plekhm1, Axin2,
Dstyk, Cd37, Rinl, Rab30, Dusp1, Bhlhe40, Pde8a, Hadhb, Hadha, Zfp142, Bcs1l, Cdc37, Sbno2, Ubr7, Unc13d, Igdcc3, Zfat, Pla2g4e, Lrr1, Ldlrad4, Entrep2, Clptm1l, Npcd, Cbx6, Kat6a,
Abcg2, Osbpl8, Esyt1, Cyb5r4, Cmpk1, Rnf182, Suco, Mrpl30, Mitd1, Gtf2i, Calm3, Usp35, Kctd21, Dpp9, Mrgpre, Fnbp1, Slc25a15, Styx, Nr6a1, Cacul1, Proser1, Nhlrc3, Carmil2, Itgb1, Tle1,
Polr2e, Pou5f1, Gtpbp2, Dnah8, Deaf1, Nfyc, Upf2, Tbc1d8, Sfi1, Polr3f, Dzank1, Naca, Tubb6, Rabl2, Rnf44, Ddb1, Prtg, Zfp3, Wnt10a, Slc43a1, Osbpl9, Dnajc14, Rad51ap1, Ferry3, Herpud2,
Tlr9, Pias1, Ncf4, Dusp16, Crls1, Slc15a1, Kmt2c, Shf, Prmt6, Srcap, Tomm40, Abca2, Snip1, Dnali1, Rps12, Cst3, Il16, Kmt5b, Gdi2, Crip2, Thap2, Cdt1, Fnip1, Gtf3c4, Ddx31,
Dcaf1, Urod, Gfi1, Cnpy3, Atp6v0c, Wdsub1, Mdk, Zbed4, Flt3, Kctd11, Atp6v1c2, Tram1, Cacfd1, Fam220a, Tmcc3, Pard6b, Ccni, 2010109A12Rik, Cdk9, Pip4p1, H2bc6, Rps27a, Clhc1, Hectd3, Nwd1,
Mbd6, Gpam, Snai1, Rac2, Ttc13, Arv1, Ppfia4, Kras, H2az2, Scrib, Rarres1, Hyou1, Ywhag, Gpr19, Repin1, Pgpep1l, Palb2, Dctn5, Hsp90aa1, Crebzf, Syngr1, Selenov, Slc25a23, Dnase1l3, Creb5,
Ms4a1, Csrp1, Btbd8, Gabpb2, Dock10, Glt28d2, Ankrd10, Paxx, Blcap, Cyba, Pik3ap1, Ssbp2, Pes1, Mcc, Chrdl2, Pierce2, Ccpg1, Mpc2, Gspt1, Dcaf6, Arhgap30, Cbfa2t3, Ing3, Etv1, Vps11,
P2rx4, Pnkd, Sulf1, Dynlt2a2, Dynlt2a3, 2410002F23Rik, Slamf7, Stat3, Klc3, Snx1, Tbxa2r, Nfkbiz, Tnfaip3, Dab2ip, Mrpl34, Josd1, Hspe1, Hspd1, Plekhf2, Fam53c, Extl3, Adgre5, Clic4, Map2k6, Hes1,
Ptk7, Gnb2, Hcfc2, Dnajb5, Nsg2, Syt11, Odad1, Peds1, Prkd2, Zbtb38, Prickle1, Nfat5, Gna13, Ndc1, Syne1, Lig4, Meig1, Strbp, Zranb2, Ndufaf3, Heatr5a, Naa60, Trim25, Surf6, Glipr2,
Nhlrc2, Gsn, Dclre1a, Mpp2, Abcf3, Vmac, Ndufa11, Clec12a, Bmp2k, Pkia, Tpm1, Clcn4, Tmc6, Ccnl1, Ccdc126, Hif1a, Zfp367, Laptm5, Dkk4, Ttc32, A130010J15Rik, Mdm2, Cxcr5, Ppp1r14b, Ifitm7,
Bmerb1, Ptpn4, Fem1c, Sla2, Slc39a3, Supv3l1, Ccdc181, Tas1r1, Nol9, Foxn2, Pkib, Chst15, Tpmt, Kdm1b, Btbd17, Snx17, Eif2b4, Adam5, Slc39a13, Mylpf, Iapp, Lbh, Usp48, Exosc5, Dll3,
Bckdha, Treml2, Nadk, Hacd3, Apbb2, Tcf12, Tbc1d13, Fignl1, Gpd1l, Cpeb3, Mfng, Stx11, Supt5, H4c14, Slc39a2, Ubqln1, Irag2, Eps15, Pet117, Kat14, Atp1b3, Fitm2, Nceh1, Set, Bicdl1,
Poli, H2ac25, Ufm1, Tpcn1, Drc10, Smc2, Tfrc, Mtss1, Tcte3, Golga5, Tsn, Osgin2, Rhpn2, Uba6, Atf2, Sphk2, Ddx20, Rev1, Cdc34, Zfp13, Calm1, Lims1, Asns, Srsf7, Akap10,
Ascc3, Six5, H3f3b, Hnrnpa2b1, Cbx3, Tmem181a, Aktip, Elk4, Actr3, Eftud2, Ddost, Dnaaf19, Braf, Slc1a5, Ndufa10, Ralgds, Csrnp1, Foxp1, Srsf4, Dnaaf10, Pno1, Cep120, Fchsd2, Ppfia3, Insig1,
Cdk4, Suds3, B3galt4, Tmc8, Kif18a, Gm2a, Unc93b1, Chd8, Scamp4, Adat3, Nudt19, Srebf2, Arl4a, Tulp4, Ube2g2, Vamp4, Ubqln4, Lamtor2, Tex14, Nop14, Grk4, Elf2, Scamp5, Chmp4b, Dync1li2,
Pacsin2, Orc4, Mbd5, Lrp8, Zfp382, Wdr47, Elmo1, Ermardl2, Hibadh, Fam169b, Psmf1, Fahd2a, Epb41, Epc1, Pgls, Ypel5, Fbxl13, Armc10, Pgpep1, Tmcc1, Zc3h12c, Sft2d2, Mrpl11, Nr4a1, Slc44a1,
Zfp568, Irf1, Ice1, Nfatc2, Ermardl1, Zfp217, Tmem80, Pnpla8, Ddx5, Cep95, Lin28a, Sec61b, Alg2, Trim66, Ppp4r2, Ddhd1, Tatdn2, Foxj2, Hdgf, Dusp2, Rab33b, Cyrib, Spred1, Tnfrsf8, Tmem42,
Trp53bp1, Ktn1, Mpzl3, Drg2, Isca1, Sir2l1, Trim59, Zfp607b, Kiz, Irgm1, Pbxip1, Cdk11b, Dennd1b, Camk2a, Atp6v1c1, Sc5d, Tigd2, Gnb1l, Xtbd1, Mef2a, Ass1, Upp1, Chd9, BC048403, Shc4,
Pnma8b, Ccdc6, Mettl14, Ube2i, Ankrd24, Wfs1, Whrn, Trmt44, Kctd5, Tbl1xr1, Fank1, Trp53inp1, Cped1, Ncbp2, Ncbp2as2, Cxxc5, Ube2e1, Gtf3c6, Xpo6, Tut7, Bfsp2, Nampt, Cfap54, Xndc1, Rnf121,
Pcx, Spi1, Fam185a, Ccdc146, Erln, Tead1, Stk38l, Jade1, Vsir, Letmd1, Adap1, Rexo1, Apbb1ip, Pfkfb3, Zscan25, Ncoa4, Def6, Btg2, Kdm2a, Arrb2, Ssh2, Gvin3, Casc3, Kmt2e, Ywhaq,
Rfx4, Trim56, Trappc2l, Galns, Naaa, Zbtb21, Klhl5, Psip1, Slc9a7, Gpbp1, Fubp3, Adgrg1, Get1, Anapc5, Tob1, Psmd1, Kbtbd3, Aasdhppt, Klf11, Ssbp1, Rbm25, Dock9, Pold3, Selenof, Hs2st1,
Dffb, Cep104, Specc1, Rab1a, Gaa, Hexim2, Crebbp, Ncln, Phip, Eapp, Abhd8, H2bc3, Rhoh, Brd2, Pgs1, Kif16b, Cldn3, Dctn1, Sh3bp5, Picalm, Mapk4, St8sia4, Thap12, Ctnnb1, Sik1,
Rcan1, Cd276, Tmem198b, U2surp, Tomm40l, Apoa2, Alyref2, Dennd2c, Zfp438, Cast, Stxbp2, Rmnd1, Desi2, Dcph1, Pi4kb, Zfp398, Zfp148, Pnrc1, Ddx55, Mrpl44, Bhlhe41, Dgat1, Synrg, Carhsp1, Dcaf5,
Spty2d1, Trip12, Fbxo36, Dhcr7, Ube2f, Ptprz1, Nf1, Mrpl39, Ell2, Ccno, Ermard, Atp2b1, Snai3, Atl2, Slc25a1, Birc2, Gorab, Mettl22, Vcf1, Mtnap1, Disp2, Suclg1, Ube2d2a, Ubfd1, Ears2,
Trmt2a, Ranbp1, Tmem250, Ptpn23, Ehd1, Ints9, Hmbox1, Foxo6, Eif4e1b, Mrps7, Gga3, Wnk2, Ddx42, Ccdc47, Snx18, Nucks1, Ap1g1, Atoh8, Arhgap11a, Wdr27, 1600012H06Rik, Il33, Trip4, Esco1, Usp2
